Organism: Mus musculus
Source: Alliance of Genome Resources curated wild-type expression
Aspect: anatomical structure

Genes expressed here (1):
- Wt1 (WT1 transcription factor): (TS28, RNA in situ)

Further genes annotated to more specific terms (4):
Lama1, Rpusd4, Ksr1, Myh11

Structure: oviduct infundibulum
Identifier: EMAPA:29897
Parent terms: part of oviduct
Child terms with annotated genes: epithelial layer of infundibulum (4); muscle layer of infundibulum (1)
